Varicella zoster
Homo sapiens, DisGeNET, all sources

UMLS: C0740380
Class: Disease or Syndrome

Score below 0.1, mostly text-mined (71):
IFNG, IFNA1, IFNA13, IL6, CTTNBP2, GP2, IDE, IRF1, MTR, TNF, USF1, CD274, FAM3B, ERVW-4, AFP, ALB, APOE, AQP4, ATM, BRCA2, MS4A1, CD80, CD38, CD59, CDSN,
CCR5, CPS1, CRP, CSF2, FCGR3A, FCGR3B, ACKR1, GP5, GZMB, H2AX, HCFC1, HLA-A, HLA-DRB1, HNRNPA1, IL2, CXCL8, IL10, KIR2DS1, KIR3DL2, LAMC2, NEDD4, PML, MAPK3, RPA1, S100B,
SCT, TFRC, TLR3, VTN, IRF9, CXCL13, POLR3C, SLC27A4, POLR3A, KLRK1, GCA, ISYNA1, KRT20, ERVK-6, TRIM63, SLCO6A1, STING1, SLFN14, GSTK1, KLRC4-KLRK1, ERVK-32
